Organism: Drosophila melanogaster
Source: FlyEnrichr library GO Biological Process GeneRIF Predicted zscore
Set type: genes predicted for the term from their co-expression with genes already linked to it

Genes (10):
- Nup153 (Nucleoporin 153kD)
- asp (abnormal spindle)
- mod(mdg4) (modifier of mdg4)
- CoRest (CoRest)
- rig (rigor mortis)
- Cenp-C (Centromeric protein-C)
- dup (double parked)
- nito (spenito)
- Nup358 (Nucleoporin 358kD)
- polybromo (polybromo)

Set: nucleosome disassembly (GO:0006337)
